Organism: Homo sapiens
Source: Enrichr library Jensen DISEASES
Set type: genes associated with a disease
Resource: http://diseases.jensenlab.org/

Genes (13):
- AATF (apoptosis antagonizing transcription factor)
- BPIFA2 (BPI fold containing family A member 2)
- CD4 (CD4 molecule)
- HSPG2 (heparan sulfate proteoglycan 2)
- IL17A (interleukin 17A)
- IL6 (interleukin 6)
- LACRT (lacritin)
- LCN1 (lipocalin 1)
- MUC5AC (mucin 5AC, oligomeric mucus/gel-forming)
- P2RY2 (purinergic receptor P2Y2)
- PRR4 (proline rich 4)
- SPRR1B (small proline rich protein 1B)
- TNF (tumor necrosis factor)

Gene list: Dry eye syndrome
